NONHSAG041985
Homo sapiens, miEAA, NPInter mature

microRNAs (76):
hsa-miR-106a-3p, hsa-miR-106b-3p, hsa-miR-1197, hsa-miR-1224-3p, hsa-miR-130a-3p, hsa-miR-130b-3p, hsa-miR-138-2-3p, hsa-miR-139-3p, hsa-miR-140-3p, hsa-miR-141-3p, hsa-miR-142-3p, hsa-miR-146a-3p, hsa-miR-146b-5p, hsa-miR-154-3p, hsa-miR-185-3p, hsa-miR-196b-3p, hsa-miR-19b-1-5p, hsa-miR-200a-5p, hsa-miR-200b-5p, hsa-miR-200c-3p, hsa-miR-204-3p, hsa-miR-20b-3p, hsa-miR-21-3p, hsa-miR-211-3p, hsa-miR-214-5p,
hsa-miR-221-3p, hsa-miR-224-5p, hsa-miR-28-3p, hsa-miR-296-3p, hsa-miR-300, hsa-miR-301a-3p, hsa-miR-301b-3p, hsa-miR-302a-3p, hsa-miR-302b-3p, hsa-miR-302d-3p, hsa-miR-302e, hsa-miR-31-5p, hsa-miR-3139, hsa-miR-340-5p, hsa-miR-3529-5p, hsa-miR-362-5p, hsa-miR-3666, hsa-miR-371a-3p, hsa-miR-372-3p, hsa-miR-373-3p, hsa-miR-374a-3p, hsa-miR-374b-3p, hsa-miR-379-3p, hsa-miR-381-3p, hsa-miR-410-3p,
hsa-miR-429, hsa-miR-4295, hsa-miR-4306, hsa-miR-4458, hsa-miR-4500, hsa-miR-454-3p, hsa-miR-455-3p, hsa-miR-4644, hsa-miR-490-3p, hsa-miR-500b-5p, hsa-miR-519d-3p, hsa-miR-520a-5p, hsa-miR-520b-3p, hsa-miR-520c-3p, hsa-miR-520d-5p, hsa-miR-520e-3p, hsa-miR-526b-3p, hsa-miR-539-3p, hsa-miR-543, hsa-miR-5590-3p, hsa-miR-582-3p, hsa-miR-6884-5p, hsa-miR-708-3p, hsa-miR-7153-5p, hsa-miR-874-3p,
hsa-miR-93-3p
